# bleb assembly

Organism: Sus scrofa
Source: Gene Ontology annotations
Aspect: biological process
Evidence codes: IEA electronic annotation

The assembly of a bleb, a cell extension caused by localized decoupling of the cytoskeleton from the plasma membrane and characterized by rapid formation, rounded shape, and scarcity of organelles within the protrusion. Plasma membrane blebbing occurs during apoptosis and other cellular processes, including cell locomotion, cell division, and as a result of physical or chemical stresses.

Genes annotated directly: involved in, IEA (6):
EMP2 EMP1 MYLK P2RX7 EMP3 PMP22

Identifier: GO:0032060
Synonyms: cell blebbing; plasma membrane bleb assembly; plasma membrane blebbing
Parent terms: is a plasma membrane bounded cell projection assembly
